GO term: xylosylprotein 4-beta-galactosyltransferase activity
Species: Homo sapiens
Database: Gene Ontology annotations
Description: Catalysis of the reaction: UDP-galactose + O-beta-D-xylosylprotein = UDP + 4-beta-D-galactosyl-O-beta-D-xylosylprotein.
Identifier: GO:0046525
Synonyms: UDP-galactose:xylose galactosyltransferase activity
Parent terms: is a UDP-galactosyltransferase activity; is a catalytic activity, acting on a glycoprotein
Aspect: molecular function
Evidence codes: EXP inferred from experiment; IBA biological aspect of ancestor; IDA direct assay; IEA electronic annotation; TAS traceable author statement

Genes annotated directly (1):
- B4GALT7 (beta-1,4-galactosyltransferase 7): enables, IDA PMID:10438455; IDA (part of glycosaminoglycan biosynthetic process) PMID:20809901; EXP PMID:24052259; TAS; 2 more
